# TERB1 (telomere repeat binding bouquet formation protein 1)

Organism: Homo sapiens
Source: ChEA3 tissue library, upper GI
Content: genes co-expressed with the factor in samples of this tissue

Co-expressed genes (300):
POTEH, GREB1, RPS15AP1, RPL36AP48, HNRNPCP8, AC018892.9, GS1-111G14.1, SLC13A1, RP11-242C24.2, RPL29P3, HLA-DOA, E2F6, B3GALT1, PCDHGA8, SMARCE1P2, TOMM22P5, SFXN2, RP11-91I11.1, RAB39A, SRSF10P1, CCNB3, DDX25, PTPRVP, CHRNB1, RP4-800M22.1,
CCL28, SYNGR1, DIRC1, CTB-134H23.2, TMCC1, RPS14P8, RP11-498M14.1, ZNF90P1, IL12A, FRG1HP, THOC7, RPS2P39, RP11-349N19.2, LRTM3, MRGBP, CXXC1P1, RP11-170M17.2, AC018463.5, LRRC37A7P, PPP1R8P1, OR52A1, ABRA, AL136097.1, RP11-624J6.2, C3orf62,
UBE2CP1, ZNF98, AC118758.1, ACP7, BRK1, RP11-347C12.1, SOD1, FGF13, CEP135, CCBE1, HINFP, MOGAT3, RP11-385D13.1, PRKN, IGF2BP1, CYP11A1, DET1, LSMEM2, RP11-131J4.12, GDPD4, GNG4, CARF, C16orf82, RYK, STAG3L3,
MROH9, ZSCAN18, FRG2C, RPL18AP3, TUBB4AP1, RP11-730B22.1, ZNF626, IMMP1L, YIPF5, GEMIN6, RPL7AP30, DDX43P2, PCMTD1P7, RP11-512G4.1, AC004754.3, MYCBPAP, RP11-420H19.3, UQCRFS1P2, AC009060.1, MAGED4B, FOXH1, PRSS54, NGLY1, DGAT1, IFFO1,
RP11-158I3.1, KLRD1, OR1N2, SOCS5P2, RP11-161H23.10, CFAP144P1, RPSAP66, MIP, ZNF501, RPL23AP23, HMGB1P37, RP11-306I1.1, PSG11, POTEB3, RP1L1, TMED8, SP9, C16orf78, RPS20P24, ZNF443, FOXB1, AC012671.2, INPP5B, RP11-299H22.3, AC017081.2,
CATSPERG, RPS29P6, CCDC200, RAB6D, PPIAL4A, RP11-404O13.4, SUPT20HL1, ITPRIPL1, GRIK4, CASP8, FAM153A, AC005300.5, SEPTIN12, PTCHD3P2, RP11-296E7.1, RPS4XP23, MAP3K7CL, MRPL41, C19orf25, ABCG2, CTD-2206N4.4, PTPRD, PSMA2, EPN2, RPL7P24,
RPL21P71, TAGLN3, APOLD1, ZNF536, CTXN1, LRRC72, CREB5, PPP1R1C, OR1J1, RP11-241F15.10, CATSPER2P1, ZNF584, RP11-108M9.5, CRYBB3, ELOB, STAP1, MFF, CLNK, RPL38, FCRL1, PLCH1, CD200, FAM171A1, HMGB1P41, IL12RB1,
NDUFS6, RAD51AP1P1, STK33, TAOK3, PTPN2, NENF, OSCAR, BOLA2, GABPA, RPL37A, ATP23, RPL36AP13, PRAMEF14, FAU, RP4-535B20.2, AP000436.4, ATP6AP1, SCAND1, DENND2A, ZNF569, KRT18P61, AP000687.1, RP3-347M6.1, ZFYVE21, C6orf141,
RPS10P20, ZNF286A, SPMIP4, SLC12A3, CERT1, APRT, PGPEP1L, ERC2, DGCR6, BST1, PNMA6A, RP5-961K14.2, ADAMTS7, GYPE, JAKMIP2, MTND4P15, TOMM20L, PGAP2, ROMO1, AC013474.4, DLGAP2, BCL2L14, NIPA1, BTG3P1, FAM238B,
STS, RP11-490K7.4, MKRN5P, MSL1, CCDC141, UQCRHL, RNF121, LDHBP1, RPL7P6, RP11-386I23.1, SEPTIN6, CTD-2651B20.4, TNFRSF25, HELB, ZNF28, RP3-455J7.3, RPS16P8, DPYSL4, SLC35H1, LRRTM1, BTF3P4, SOX4, RTL8B, ACTG1P17, TNFRSF11B,
WWOX, HGF, AC060834.2, RP11-344P13.3, RP11-701I24.1, EID2, AK5, LY75, CTB-33G10.1, MMP21, TBX21, TZMP1, TRIM36, RP11-92K2.2, ARID3B, RP11-402J6.3, CEACAM8, SULT2A1, MSH5, CARINH, IL23R, AGGF1, SEPTIN7, RPS4XP5, RPL21P129,
COL20A1, CPAMD8, SEPSECS, HECW1, AGPAT1, SSBP2, FGF20, DUSP19, RPL27, MED31, XXBAC-B444P24.10, LL0XNC01-116E7.1, PSMC3IP, MBD4, SLC25A16, PCDHB8, RPS27L, SUCLG2P2, SLC25A45, ZNF441, RPS4XP19, RP11-278C7.1, KIF6, CTD-2026D20.3, RASSF1
